Organism: Homo sapiens
Source: ChEA3 tissue library, ovary
Content: genes co-expressed with the factor in samples of this tissue

Co-expressed genes (300):
MBNL1, CHMP1B, TASOR, ZNF334, FIMP1, NKTR, ZSCAN23, NVL, RP11-345F18.1, ST6GAL2, UBR2, MRTFB, INTS6L, TEX38, RP11-384B12.3, RNF11P2, LEF1, HPS3, ZFPM2, EFHC1, POLK, MARK2P15, SNRPCP11, GTF2IP14, RP11-566K19.5,
KRTAP6-3, CTB-152G17.5, VAMP4, ZNF655, CDC16, RNF169, KRT33A, KRTAP10-9, TSKS, KRT126P, OR51A9P, MYOM1, GOLGA6L2, DSP, MED15P5, USP34, PAGE4, ZNF654, AL008723.1, MTHFR, KIRREL2, THEMIS3P, SNX18P4, POU3F4, ANK1,
MED15P8, VENTXP7, TRH, NOS2P2, EPS15P1, LLNLR-271C9.1, STK36, PCF11, RP5-967N21.2, RP11-498M14.1, ZNF518A, KRT84, NRADDP, MXRA5, CCDC171, PHIP, AC008074.5, ANKRD20A18P, HRCT1, RPL36AP53, TUB, PALS2, BLTP1, SOD1P1, AKAP9,
RALGAPB, BTBD8, AP000769.1, MYSM1, ATM, SNCAIP, CCNT2, KMT2C, RPS17P14, SNX13, GALNT16, PRKD3, DDX17, SLC22A13, MYO16, ABI2, FRAS1, CAMSAP2, OGT, CARMIL3, NANOGNB, ZC3H11A, IRS4, KRIT1, RPRD2,
HIVEP2, NFE2L3P1, PHC3, TRA2B, DUX4L31, TJP1, MAGEA10, CTC-441N14.4, RP1, TP53AIP1, CDC42BPA, KRI1, PRB1, NUAK1, VPS13C, HECTD4, RICTOR, UBN2, ARHGAP1, TMEM260, KLF2P1, STAG1, EPC2, ATOSA, HINT1P2,
DEFA4, NR2C2, CCDC14, GTF2I, CCDC62, RP11-301M17.2, JCAD, PKN2, POLR1HASP, RP11-368N21.1, FCF1P5, RP11-793I11.1, ZMYM4, AGBL1, SECISBP2, IGFBPL1, IFI16, PRPF19P1, MRPL22P1, ZKSCAN8, KRTAP20-4, HMGA1P1, SSTR3, NIPBL, KCNC3,
ZNF292, RPL5P33, OR7E55P, C3orf80, USP17L1, PTPRQ, RP11-317F20.2, MAP3K2, REV1, ZMYM2, ALMS1, MON2, BRD10, TRBV5-8, RALGAPA1, AC002127.2, GRIA4, IZUMO1, TIA1, KIAA0753, PHF20L1, MARF1, ZNF280D, TOPBP1, PIK3C2A,
SSX2B, GCC2, PLEKHH2, RASA1, WDR26, FAM90A6P, PUM2, FAM32BP, DMXL2, SOS2, PLXDC2, PTPN12, SOHLH1, RARRES2P6, MSANTD3-TMEFF1, CARF, ZNF107, C2CD3, PHF14, AHCTF1, BMPR2, SDR42E1, LRRN3, AC003989.3, RNPC3,
BRWD1, CTB-1I21.2, ZNF117, JMJD1C, LMBR1, SYNE1, THADA, UNC13A, SCAI, HELZ, MKLN1, VCX, DOCK11, BTAF1, AGAP14P, ZNF33A, ASH1L, SALL1P1, TNKS, GTF2IP4, CDC14A, AKAP11, RP11-259G18.3, ZIC5, RGS18,
TARBP1, ZRANB3, DMXL1, GOLGA6L9, CLDN19, SF3B1, PIGFP2, SNX18P10, AFF4, ZNF800, ATF7IP, PNLDC1, OTUD4, EPC1, SECISBP2L, DOP1A, ZNF510, ZNF84, ALAS2, SMAD4, ESX1, C2CD5, TMEM161BP1, STAG3L2, PEX1,
MSTO1, CTSLP2, CTC-325H20.7, NFAT5, ZRANB2, RP11-107P7.6, OR52E7P, PAPOLA, RPL23AP35, PHB1P12, RP11-568G11.4, CENPC, C1QTNF9, RSPO3, HECTD2, KTN1, GPCPD1, GOLGB1, CEP350, POC1B-GALNT4, NF1, LRBA, BCR, GNPATP, RBM39,
SLF2, ZNF254, SLC25A27, UTRN, KCNA4, TMEM131, AL358852.1, MED13, FHIP2A, VEZF1, LIFR, HEATR5B, SYNE2, ZNF493, SLC35G6, NDUFB4P6, HPCA, TTC3, CLOCK, ZZZ3, TAF1, MYO9A, SLC25A36, ARHGAP5, ANKHD1

Transcription factor: DMTF1 (cyclin D binding myb like transcription factor 1)
